Organism: Mus musculus
Source: Mouse Genome Informatics, Mammalian Phenotype annotations of single-gene genotypes

Genes whose perturbation gives this phenotype (2):
- Hoxa2 (homeobox A2): Hoxa2<tm1Ipc>/Hoxa2<tm1Ipc> PMID:7903601
- Hmx1 (H6 homeobox 1): Hmx1<dmbo>/Hmx1<dmbo> PMID:19379485

Phenotype: enlarged gonial bone
increased size of the investing bone that lies on the surface of the malleus
Identifier: MP:0008383
Synonyms: enlarged gonium; increased gonial bone size
Parent terms: is a abnormal gonial bone morphology
Child terms with annotated genes: gonial bone hyperplasia (1)
